Organism: Sus scrofa
Source: Gene Ontology annotations
Aspect: molecular function
Evidence codes: IBA biological aspect of ancestor; IEA electronic annotation

Genes annotated directly (5):
- SESN1 (sestrin 1): enables, IBA; IEA
- SESN2 (sestrin 2): enables, IBA; IEA
- SESN3 (sestrin 3): enables, IBA
- UBR1 (ubiquitin protein ligase E3 component n-recognin 1): enables, IEA
- UBR2 (ubiquitin protein ligase E3 component n-recognin 2): enables, IEA

GO term: L-leucine binding
Binding to L-leucine, 2-amino-4-methylpentanoic acid.
Identifier: GO:0070728
Parent terms: is a amino acid binding; is a carboxylic acid binding; is a cation binding
